# oxidoazanium

Organism: Homo sapiens
Source: DSigDB
Evidence: text mining of abstracts

Genes named with it (4):
- CFB (complement factor B): PMID 21812350, 21243899, 24189380, 24282966, 24261256, 23556238
- ISYNA1 (inositol-3-phosphate synthase 1): PMID 20576087, 22878412, 23980179, 25033301, 20876122, 22257022
- MPO (myeloperoxidase): PMID 20446708, 25033301, 22178413, 20974700, 20974700
- PARN (poly(A)-specific ribonuclease): PMID 20601932, 23731510, 23713126, 23387982, 20572366
